# immune response to tumor cell (GO:0002418)

Organism: Mus musculus
Source: miEAA, GO Annotations indirect mature

microRNAs (13):
- mmu-miR-10a-5p
- mmu-miR-10b-5p
- mmu-miR-129-5p
- mmu-miR-1894-5p
- mmu-miR-194-5p
- mmu-miR-329-3p
- mmu-miR-362-3p
- mmu-miR-466f-5p
- mmu-miR-466i-3p
- mmu-miR-504-5p
- mmu-miR-592-5p
- mmu-miR-669n
- mmu-miR-686
